Organism: Xenopus tropicalis
Source: Gene Ontology annotations
Aspect: biological process
Evidence codes: IBA biological aspect of ancestor

Genes annotated directly (1):
- slc19a1 (solute carrier family 19 (folate transporter), member 1): involved in, IBA

GO term: folate transmembrane transport
The process in which a folic acid, or one of its derivatives (dihydrofolate, tetrahydrofolate, methylene-tetrahydrofolate or methyl-tetrahydrofolate) is transported across a membrane.
Identifier: GO:0098838
Parent terms: is a folic acid transport; is a vitamin transmembrane transport; is a carboxylic acid transmembrane transport
